Organism: Homo sapiens
Source: miEAA, GO Annotations indirect mature

microRNAs (123):
hsa-let-7c-5p, hsa-miR-1-3p, hsa-miR-1199-5p, hsa-miR-1224-3p, hsa-miR-124-3p, hsa-miR-125a-5p, hsa-miR-129-5p, hsa-miR-1301-3p, hsa-miR-1306-5p, hsa-miR-1323, hsa-miR-1343-5p, hsa-miR-137-3p, hsa-miR-138-5p, hsa-miR-146a-3p, hsa-miR-148b-3p, hsa-miR-150-5p, hsa-miR-155-5p, hsa-miR-15a-5p, hsa-miR-15b-5p, hsa-miR-16-5p, hsa-miR-17-5p, hsa-miR-182-5p, hsa-miR-188-3p, hsa-miR-193b-3p, hsa-miR-195-5p,
hsa-miR-1972, hsa-miR-199a-5p, hsa-miR-19a-5p, hsa-miR-19b-1-5p, hsa-miR-19b-2-5p, hsa-miR-200c-5p, hsa-miR-203a-3p, hsa-miR-203b-3p, hsa-miR-204-5p, hsa-miR-2052, hsa-miR-214-3p, hsa-miR-216a-5p, hsa-miR-218-5p, hsa-miR-219a-5p, hsa-miR-224-5p, hsa-miR-23a-3p, hsa-miR-25-3p, hsa-miR-26b-5p, hsa-miR-30a-5p, hsa-miR-30c-5p, hsa-miR-3127-3p, hsa-miR-3150b-3p, hsa-miR-320a-3p, hsa-miR-34a-5p, hsa-miR-34c-5p,
hsa-miR-3619-5p, hsa-miR-371a-5p, hsa-miR-375-3p, hsa-miR-3918, hsa-miR-421, hsa-miR-423-3p, hsa-miR-424-5p, hsa-miR-4287, hsa-miR-4303, hsa-miR-4320, hsa-miR-4433a-5p, hsa-miR-4445-5p, hsa-miR-449a, hsa-miR-4524a-3p, hsa-miR-4524b-3p, hsa-miR-4640-3p, hsa-miR-4649-3p, hsa-miR-4685-3p, hsa-miR-4689, hsa-miR-4693-3p, hsa-miR-4694-3p, hsa-miR-4717-5p, hsa-miR-4765, hsa-miR-4766-5p, hsa-miR-4782-3p,
hsa-miR-4784, hsa-miR-484, hsa-miR-485-5p, hsa-miR-491-5p, hsa-miR-497-5p, hsa-miR-506-3p, hsa-miR-508-3p, hsa-miR-514a-3p, hsa-miR-514b-3p, hsa-miR-5192, hsa-miR-544a, hsa-miR-5586-3p, hsa-miR-6079, hsa-miR-6081, hsa-miR-6124, hsa-miR-6132, hsa-miR-651-3p, hsa-miR-6510-5p, hsa-miR-6513-3p, hsa-miR-671-5p, hsa-miR-6751-3p, hsa-miR-6756-3p, hsa-miR-6766-3p, hsa-miR-6807-5p, hsa-miR-6809-5p,
hsa-miR-6828-5p, hsa-miR-6836-5p, hsa-miR-6838-5p, hsa-miR-6846-3p, hsa-miR-6858-5p, hsa-miR-6859-3p, hsa-miR-6894-5p, hsa-miR-6895-5p, hsa-miR-7154-3p, hsa-miR-7158-3p, hsa-miR-7162-3p, hsa-miR-761, hsa-miR-765, hsa-miR-766-5p, hsa-miR-7847-3p, hsa-miR-7973, hsa-miR-8062, hsa-miR-888-5p, hsa-miR-9-3p, hsa-miR-9-5p, hsa-miR-92a-3p, hsa-miR-939-5p, hsa-miR-98-5p

microRNA set: flotillin complex (GO:0016600)
